# Satellite cell, Muscle

Organism: Homo sapiens
Source: CellMarker 2.0
Tissue: Muscle
Condition: normal

Marker genes (1):
- PAX7 (paired box 7): experiment (PMID 34815310)

Cell Ontology: CL:0000514
Papers: Integrated genomic and proteomic analyses identify stimulus-dependent molecular changes associated with distinct modes of skeletal muscle atrophy. Cell reports 2021 (PMID 34758314) | Human and rat skeletal muscle single-nuclei multi-omic integrative analyses nominate causal cell types, regulatory elements, and SNPs for complex traits. Genome research 2021 (PMID 34815310)
